muscle structure development
Danio rerio, ZFIN single-gene phenotypes, by affected structure or process

The progression of a muscle structure over time, from its formation to its mature state. Muscle structures are contractile cells, tissues or organs that are found in multicellular organisms.

Identifier: GO:0061061
Parent terms: is a animal gross anatomical part developmental process
Child terms with annotated genes: muscle organ development (91); muscle cell differentiation (230)
Aspect: biological process

Genes whose perturbation gives this phenotype (1):
- mir3906 (microRNA mir-3906): (disrupted) WT + MO1-mir3906 ZDB-PUB-130903-21

Further genes annotated to more specific terms (270):
actn2b, adss1, ambra1a, ambra1b, apobec2a, apobec2b, artnb, asb11, atoh8, bmp2b, boc, buf, cbfb, cert1a, chrnd, chst11, cmlc1, col22a1, crk, crkl, ctcf, ctr9, ctsd, cxcr4a, dag1,
dkk3a, dld, dmd, dnm2a, dock1, dock5, dpf3, dus, dvl2, dysf, edn1, f11r.1, fapz, flii, flncb, fub, fxr1, fzd7a, gata6, gfra3, gja3, gjd6, gli2a, gpc4, hand2,
hel, hem, hmgcra, hsp90aa1.1, hspb1, hspb7, hspg2, ilk, inpp5ka, isl1a, itga7, jam2a, jam3b, kirrel2, lama2, lamb1a, lamb2, lamc1, lgals2a, lmod3, lnc.lemp, loxa, lrpprc, mab21l2, mah,
marcksa, mef2aa, mef2ca, mef2cb, msc, mylk3, mymk, mymx, myo18b, myod1, myog, naca, ndrg4, nfixa, ninj1, nkx2.7, noto, npas4l, nphs1, nr2f1a, nup210, obscnb, orai1b, parvb, pax3b,
pbx4, pdlim7, pgam2, plekho1b, popdc2, ppargc1a, prdm1a, prkn, qkia, rac1a, rbm24a, rbx1, ret, rnf2, robo1, ruz, scn12aa, scn5lab, scube2, selenon, shha, si:ch211-185a18.2, sil1, six1b, sky,
slp, slw, smad4a, smo, smyd1a, smyd1b, smyd2a, sne, tbx1, tbx6, tbxta, tcap, tcf21, tgfbi, tm4sf5, tmem88a, tmod4, tnnc1a, tnni2a.4, tnnt2c, ttn.1, ttn.2, tur, unc45b, unm_t30151,
unm_t30152, unm_t30210, unm_t30211, unm_t30212, unm_t30213, unm_t30214, unm_t30276, unm_t30277, unm_t30292, unm_t30293, unm_t30294, unm_t30343, unm_t30488, unm_t30524, unm_t30525, unm_t30526, unm_t30527, unm_t30528, unm_t30529, unm_t30573, unm_t30614, unm_t30615, unm_t30616, unm_t30617, unm_t30661,
unm_t30662, unm_t30696, unm_t30697, unm_t30721, unm_t31191, unm_t31192, unm_t31193, unm_t31194, unm_t31195, unm_t31196, unm_t31197, unm_t31198, unm_t31199, unm_t31290, unm_t31291, unm_t31292, unm_t31293, unm_t31294, unm_t31339, unm_t31340, unm_t31341, unm_t31342, unm_t31343, unm_t31344, unm_t31345,
unm_t31346, unm_t31347, unm_t31348, unm_t31349, unm_t31350, unm_t31351, unm_t31377, unm_t31378, unm_t31379, unm_t31380, unm_t31381, unm_t31382, unm_t31383, unm_t31395, unm_t31396, unm_t31397, unm_t31398, unm_t31399, unm_t31400, unm_t31432, unm_t31433, unm_t31434, unm_t31454, unm_t31455, unm_t31456,
unm_t31457, unm_t31458, unm_t31459, unm_t31460, unm_t31461, unm_t31462, unm_t31463, unm_t31464, unm_t31465, unm_t31466, unm_t31467, unm_t31468, unm_t31469, unm_t31470, unm_t31471, unm_t31472, unm_t31473, unm_t31512, unm_t31513, unm_t31514, unm_t31515, unm_t31516, unm_t31517, unm_t31518, unm_t31519,
unm_t31520, unm_t31521, unm_t31522, unm_t31523, unm_t31524, unm_t31525, unm_t31526, unm_t31527, unm_t31528, unm_t31529, unm_tb222c, unm_te252, unm_tg248c, unm_tj254, unm_tm271b, unm_tt254b, unm_tu254, vangl2, washc4, wwtr1
